L-proline transmembrane transporter activity
Saccharomyces cerevisiae S288C, Gene Ontology annotations

Enables the transfer of L-proline from one side of a membrane to the other. L-proline is pyrrolidine-2-carboxylic acid.

Identifier: GO:0015193
Parent terms: is a neutral L-amino acid transmembrane transporter activity; is a L-amino acid transmembrane transporter activity
Aspect: molecular function
Evidence codes: IGI genetic interaction; IMP mutant phenotype

Genes annotated directly (4):
- AGP1 (amino acid transporter AGP1): enables, IGI with GAP1 PMID:14968425; IGI with GNP1 PMID:14968425; IGI with PUT4 PMID:14968425
- GAP1 (amino acid permease GAP1): enables, IGI with AGP1 PMID:14968425; IGI with GNP1 PMID:14968425; IGI with PUT4 PMID:14968425
- GNP1 (glutamine permease GNP1): enables, IGI with AGP1 PMID:14968425; IGI with GAP1 PMID:14968425; IGI with PUT4 PMID:14968425
- PUT4 (proline permease PUT4): enables, IGI with AGP1 PMID:14968425; IGI with GAP1 PMID:14968425; IGI with GNP1 PMID:14968425; IMP PMID:3552672
